TG(18:1(9Z)/22:1(13Z)/22:5(4Z,7Z,10Z,13Z,16Z))
Homo sapiens, Harmonizome dataset HMDB Metabolites of Enzymes

Link: http://www.hmdb.ca/metabolites/HMDB49973
Set type: metabolite
Association: protein-metabolite associations by manual literature curation
Measurement: association by literature curation

Genes (34):
- APOA1 (apolipoprotein A1)
- APOA4 (apolipoprotein A4)
- APOA5 (apolipoprotein A5)
- APOB (apolipoprotein B)
- APOC3 (apolipoprotein C3)
- APOE (apolipoprotein E)
- CD36 (CD36 molecule (CD36 blood group))
- CEL (carboxyl ester lipase)
- CES1 (carboxylesterase 1)
- CETP (cholesteryl ester transfer protein)
- CPT1A (carnitine palmitoyltransferase 1A)
- CPT1B (carnitine palmitoyltransferase 1B)
- CPT2 (carnitine palmitoyltransferase 2)
- DGAT1 (diacylglycerol O-acyltransferase 1)
- DGAT2 (diacylglycerol O-acyltransferase 2)
- LIPA (lipase A, lysosomal acid type)
- LIPC (lipase C, hepatic type)
- LIPE (lipase E, hormone sensitive type)
- LIPF (lipase F, gastric type)
- LIPG (lipase G, endothelial type)
- LPL (lipoprotein lipase)
- MGLL (monoglyceride lipase)
- MOGAT1 (monoacylglycerol O-acyltransferase 1)
- MOGAT2 (monoacylglycerol O-acyltransferase 2)
- MOGAT3 (monoacylglycerol O-acyltransferase 3)
- MTTP (microsomal triglyceride transfer protein)
- P4HB (prolyl 4-hydroxylase subunit beta)
- PLB1 (phospholipase B1)
- PNLIP (pancreatic lipase)
- PNLIPRP1 (pancreatic lipase related protein 1)
- PNLIPRP2 (pancreatic lipase related protein 2 (gene/pseudogene))
- PNPLA3 (patatin like domain 3, 1-acylglycerol-3-phosphate O-acyltransferase)
- PNPLA4 (patatin like domain 4, phospholipase and triacylglycerol lipase)
- SLC27A1 (solute carrier family 27 member 1)
